# KURAMOCHI

Organism: Homo sapiens
Source: Harmonizome dataset COSMIC Cell Line Gene CNV Profiles
Set type: cell line
Association: gene-cell line associations by copy number variation of gene across cell lines
Measurement: copy number variation by microarray

High copy number (800):
ZNF391, H2BC12, LOC100270746, ZNF204P, H4C9, H2AC12, H2AC11, POM121L2, ZNF184, GUSBP2, H2BC11, MIR3143, VN1R10P, PRSS16, LINC00240, H4C8, BTN2A3P, BTN3A1, TRIM38, H3C3, ABT1, BTN3A3, H3C8, H3C1, BTN3A2,
H1-1, H3C2, H1-2, H4C2, BTN2A2, H2BC9, H2BC10, HCG11, LOC285819, H4C1, H4C7, HMGN4, H4C6, BTN2A1, H2AC4, BTN1A1, H2BC3, CMAHP, H2AC2P, CARMIL1, H2BC1, SLC17A4, H2AC1, SCGN, SLC17A2,
SLC17A3, SLC17A1, NUP58, AMER2, PABPC3, ZNF322, CPAP, TPTE2P6, TPTE2P1, PARP4, SPATA13, C1QTNF9, MIR2276, MTMR6, RNF17, ATP12A, RIPOR2, SPATA13-AS1, ATP8A2, PTF1A, ARHGAP21, XKR4, GPR158, SBF1P1, C10orf67,
MSRB2, SDR16C5, PRTFDC1, PENK, TMEM68, CHCHD7, ATP6V1H, TGS1, MOS, MPP7, MRPL15, TCEA1, MKX, PLAG1, ODAD2, SNORD54, RPS20, RP1, SOX17, OPRK1, LYN, LYPLA1, OTUD1, RGS20, ARFGEF1,
MYBL1, PPP1R42, COPS5, VXN, SGK3, ADHFE1, CSPP1, C8orf44, PREX2, SNHG6, ADGRB1, PTTG3P, MCMDC2, VCPIP1, C8orf44-SGK3, YTHDF3, TCF24, SNORD87, RRS1, ARC, WFDC8, MIR4664, PRKDC, LY6K, SPATA25,
PCIF1, TIGD5, MAPK15, LYNX1, WFDC3, SPINT3, WFDC9, WFDC6, GGH, EEF1D, NEURL2, LY6D, TNNC2, LYPD2, CEBPD, MAFA, SLURP1, GSDMD, JRK, LINC02878, ZNF707, EPPIN, PLTP, WFDC13, WFDC11,
SPINT4, MIR4472-1, SACK1H, LINC00051, MCM4, UBE2C, LOC100505718, TSNARE1, RHPN1, DNTTIP1, MMP9, RHPN1-AS1, MROH6, CCDC166, THEM6, ZSWIM3, TTPA, ZSWIM1, SNX21, PSCA, EPPIN-WFDC6, PYCR3, ACOT8, GFUS, NKAIN3,
ZC3H3, LOC100288181, ZNF335, CTSA, LOC286189, WFDC10B, WFDC10A, RIDA, LAPTM4B, ZFP41, MATN4, DBNDD2, GLI4, RBPJL, RPL30, SDC4, ZNF696, G2E3, MIR937, SYS1-DBNDD2, SYS1, GML, PRDM14, ZNF623, PDP1,
NRBP2, CYP11B1, MIR378D2, POP1, WFDC2, NIPAL2, TP53TG5, GPIHBP1, C8orf34, SNORA72, EPPK1, TOP1MT, SCRIB, PUF60, PIGT, CDH17, SULF1, SLCO5A1, GPT, ELMO2, ZNF34, RBM12B-AS1, COCH, LY6E-DT, ARHGAP39,
RBM12B, LOC100130298, CIBAR1-DT, TMEM67, ZNF250, SLPI, C8orf82, KCNS2, CD40, SLC35H1, MTDH, ZNF16, COMMD5, CLVS1, ZNF251, PTP4A3, MROH5, NCOA5, SCFD1, LY6S-AS1, CDH22, PPP1R16A, ZNF252P-AS1, SLC12A5, ZNF334,
CIBAR1, LRRC24, LY6E, SLC33A2, LRRC14, MKRN7P, RECQL4, TMED10P1, ZNF7, LOC100506071, RPL8, CDC42P3, ZNF517, ZNF252P, MIR661, CFL2, FOXG1, COX6C, LINC01551, SLC39A4, PI3, UBE2W, LY96, RGS22, CPSF1,
MIR624, PARP10, OCSTAMP, SCRT1, TMEM70, EGLN3, KIFC2, STK3, STK4, FBXO43, LINC02906, LACTB2, ELOC, LOC286190, CATSPERQ, OSR2, ADCK5, KCNS1, MIR939, VPS28, WFDC12, SLC13A3, STK4-DT, FOXH1, SLC2A10,
TP53RK, SEMG1, TRIQK, AP4S1, SEMG2, MIR3616, FBXL6, TONSL, PLEC, ASPH, GPR20, MIR4470, NCOA2, WFDC5, TRAM1, ZFTRAF1, SLC52A2, LY6H, MIR1234, XKR9, PRKD1, BAZ1A, RDH10, SDC2, STAU2-AS1,
LOC392232, STRN3, EYA1, SBSPON, TERF1, MIR875, TRPA1, SLC25A32, GDF6, CTHRC1, RPL7, MIR599, SNX6, FLJ46284, MSC, IGBP1P1, HECTD1, PI15, CPQ, KCNB1, AURKA, PREX1, ARFGEF2, RUNX1T1, MIR548AI,
CPNE3, FAM177A1, MIMS2, LINC00494, TOMM34, EAPP, STAU2, SPTSSA, PTDSS1, UQCRB, SRP54, CSE1L, LOC100500773, ZMYND8, ADA, PRORP, REXO1L2P, STAU1, KCNB2, SLC7A13, DDX27, MIR4661, HNF4G, PEX2, OTUD6B,
MIR2052, PSMA6, FLJ39080, LOC100130301, PPP2R3C, CCN5, PTGIS, CASS4, PABPC1L, PSKH2, SNORD12B, SNORD12C, ZFHX4-AS1, NCOA3, GDAP1, WWP1, SNORD12, DCAF13, OSER1, YWHAB, ZNFX1, ATP6V0D2, KCNK15, OSER1-DT, CSTF1,
LOC100131496, MIR5681B, R3HDML, ZFHX4, EYA2, RMDN1, JPH2, SLC45A4, ZFAS1, CNGB3, RIMS4, MIR5681A, JPH1, SLC9A8, SLC26A7, PIP4P2, NFKBIA, VPS13B, DCAF4L2, SULF2, TTPAL, MIR3646, GDAP1L1, GPR33, HNF4A,
AKAP6, B4GALT5, FITM2, LINC01620, LINC00534, HEATR5A, DTD2, PTCSC3, INSM2, NUBPL, MC3R, LINC00609, RALGAPA1, ARHGAP5, PKIG, ARHGAP5-AS1, SERINC3, BRMS1L, MIR645, BCAS4, LOC101241902, DPYS, IL7, PKIA, DENND3,
CNBD1, PARD6B, LRP12, CHRAC1, ZFAND1, CHMP4C, ZC2HC1A, SNX16, SLC10A5, IMPA1, DCSTAMP, FABP5, FABP4, FABP9, ADNP, STMN2, AGO2, RIPOR3, FABP12, PMP2, HEY1, MRPS28, MBIP, PTPN1, ENY2,
RSPO2, ZBTB10, TPD52, KCNK9, SYBU, RIMS2, PAG1, MIR5708, EMC2, NUDCD1, TRHR, TRAPPC9, EIF3E, EBAG9, ZNF704, PTK2, PKHD1L1, CBLN4, TMEM74, COL22A1, DPPA3, KCNV1, ZFPM2, ANGPT1, ABRA,
OXR1, ZFP64, FAM135B, MIR30D, MIR30B, DOK5, MIR3610, UTP23, KHDRBS3, MIR4756, ST3GAL1, ZFAT-AS1, CYP24A1, RAD21-AS1, RAD21, LOC286094, TSHZ2, BCAS1, AARD, SUMO1P1, ZFAT, PFDN4, ZNF217, EIF3H, LINC00536,
MED30, SLC30A8, HHLA1, EFR3A, OC90, TNFRSF11B, COLEC10, MAL2, DSCC1, ENPP2, CCN3, SAMD12-AS1, TAF2, ASAP1-IT1, MIR5194, EXT1, DROSHA, TARS1, C5orf22, CARD6, SNORD72, TTC33, ASAP1, PRKAA1, LOC340113,
NPR3, RXFP3, LOC100506548, RPL37, CYRIB, SUB1, PLCXD3, ADCY8, C1QTNF3, AMACR, MROH2B, SLC45A2, C7, PTGER4, DAB2, SLC1A3, C9, EGFLAM-AS4, RICTOR, DERL1, NUP155, SACK1A, GDNF, SPEF2, WDR70,
C6, CPLANE1, EGFLAM-AS2, MIR3650, SACK1A-AS1, GDNF-AS1, EGFLAM, SAMD12, ZHX2, LIFR, GSDMC, FYB1, IL7R, DEPTOR, CCL28, LOC100132356, HMGCS1, GHR, MIR4663, LOC100506639, ANXA2R, ZBTB35, OXCT1, RIMOC1, C8orf76,
CAPSL, NIPBL, LOC646719, LOC153684, LOC648987, OSMR, FBXO4, KLHL38, MRPS30, RANBP3L, TMEM267, LMBRD2, SELENOP, CCDC152, UGT3A1, RNF139, UGT3A2, MIR580, SKP2, C5orf34, PAIP1, HAS2-AS1, BRIX1, MTBP, DNAJC21,
RAD1, HAS2, RAI14, ATAD2, NTAQ1, FBXO32, PRLR, HCN1, FGF10, AGXT2, TYW2, ZHX1, TTC23L, SNTB1, TATDN1, NNT, MTSS1, ANXA13, NDUFB9, TMEM65, MRPL13, COL14A1, FAM91A1, FER1L6-AS1, ZNF572,
SNORA31, FER1L6, WASHC5, SQLE, NSMCE2, LOC340107, TRIB1, CCDC26, LINC00861, SNORA25, LRATD2, H3C4, H4C5, H2BC7, H2AC7, H3C7, H2BC8, H3C6, H1-3, H1-4, H2AC6, H2AC8, H2BC5, H1-6, H4C3,
HFE, H4C4, H2BC6, H2BC4, PCOTH, ANKRD20A19P, MIPEP, C1QTNF9B, BPNT2, LINC00588, LOC286177, LOC100507651, KIAA1217, LINC00645, MIR603, PARD3, CPA6, SDCBP, TOX, FAM110B, UBE2V2, CLXN, NSMAF, PCAT1, UBXN2B,
MATN2, CYP7A1, SNTG1, C8orf33, PPDPFL, CHD7, CYP11B2, MROH1, DGAT1, OPLAH, SPATC1, GPAA1, BOP1, GRINA, CYC1, HSF1, SNAI2, EXOSC4, SHARPIN, WDR97, MAF1, MIR1206, LOC100132891, LRRC69, E2F5,
CA2, CA3, CRISPLD1, RBIS, NPAS3, MIR1205, MIR1207, MIR1208, MMP16, LRRCC1, TMEM64, NECAB1, CA13, CA1, SNORD77, SNORA51, RALYL, LINC02912, CCAT1, PPFIBP1, SMCO2, C12orf71, NDRG1, MED21, FGFR1OP2,
TM7SF3, BMAL2, POU5F1B, MIR2053, SLA, STK38L, INTS13, CCN4, BHLHE41, MIR920, RASSF8-AS1, RASSF8, HPYR1, MIR4302, SSPN, ITPR2, DNAAF11, CSMD3, LINC00477, PHF20L1, TMEM71, TRPS1, SOX5, KCNQ3, TG,
MTMR12, BCAT1, ZFR, MIR4279, LINC02909, IRAG2, ADAMTS12, PDZD2, GOLPH3, ETFRF1, DNAI7, SNORA40, KRAS, LSP1P3, CDH6, PRDM9, CDH10, CDH9, PMCHL1, CDH18, GUSBP1, CDH12, SNORD112, MIR1204, PVT1

Low copy number (3):
HDAC8 SIGLEC5 SIGLEC14
